Organism: Caenorhabditis elegans
Source: WormBase phenotype annotations
Further genes annotated only to more specific terms: 323

Genes whose perturbation gives this phenotype (5):
- bar-1 (Beta-catenin/armadillo-related protein 1): (allele) WBPaper00024331
- glr-1 (Glutamate receptor 1): (allele) WBPaper00006159
- lgc-55 (Ligand-Gated ion Channel): (allele) WBPaper00033406
- npr-1 (Neuropeptide receptor npr-1): (allele) WBPaper00056622
- tdc-1 (Tyrosine decarboxylase): (allele) WBPaper00033406

Phenotype: reversal variant
Variations in the behavior by which an organism shifts from forward to backward movements.
Identifier: WBPhenotype:0002320
Parent terms: is a directionality variant
Child terms with annotated genes: backward locomotion variant (312); spontaneous reversal variant (24)
